# LINC01997

Organism: Homo sapiens
Source: Enrichr library lncHUB lncRNA Co-Expression
Set type: genes whose expression correlates most with the named gene across public RNA-seq samples
Resource: https://amp.pharm.mssm.edu/lnchub/

Genes (100):
NUDT17, ASRGL1, ETFBKMT, DLX5, LAPTM4B, MSX2, TLE1, CA8, CHTOP, AMN1, CACYBP, DKK2, GDF5-AS1, POC1B-GALNT4, SPECC1, CCDC160, ZNF709, ATP6V1C2, UBE2D2, AADAT, DNAJC10, PKHD1L1, FBLN1, DDOST, NR5A2,
SPRY3, C2orf66, GALNT4, MTMR8, UBE2E3, TMEM183A, IGF1, MECOM, GDF5, H3-3A, RHEX, PKDCC, FOXJ1, ZNF114, WDR77, STX18, RBBP7, TMA7, PAK1IP1, CNPY2, SAMM50, HEY2, TUBA3D, DEPTOR, DLX6,
FAM110C, RPS26, PITRM1, HOXB8, SOX17, TBX18, ZNF516, IL2, RANGRF, NEUROG1, KIZ, TMEM178A, CFAP47, REM2, MINDY4B, CRYBB2, EYA2, PIAS3, MSX1, SSR2, TUBA3E, ELP3, HOXB6, LHX2, CAPSL,
HOXA10, WFDC2, NPAS3, RNF183, MEIS1, B4GALT1, AKAP19, ALKAL2, HOXB5, LIMS4, MAP2K6, MDK, EMID1, CDK16, LIMS3, IHH, OR1F1, MORN2, SEMA3E, TRDMT1, STXBP6, HOMER2, ARMC3, SLC25A35, RIPPLY3
